Cul4-RING E3 ubiquitin ligase complex
Caenorhabditis elegans, Gene Ontology annotations

A ubiquitin ligase complex in which a cullin from the Cul4 family and a RING domain protein form the catalytic core; substrate specificity is conferred by an adaptor protein.

Identifier: GO:0080008
Parent terms: is a cullin-RING ubiquitin ligase complex
Child terms with annotated genes: Cul4A-RING E3 ubiquitin ligase complex (2)
Aspect: cellular component
Evidence codes: IBA biological aspect of ancestor

Genes annotated directly: part of, IBA (7):
- adpr-1 (WD and tetratricopeptide repeats protein 1;WD_REPEATS_REGION domain-containing protein)
- cul-4 (Cullin-4)
- dcaf-1 (DDB1- and CUL4-associated factor homolog 1)
- F15E6.9 (RING-type domain-containing protein)
- F47D12.9 (WD_REPEATS_REGION domain-containing protein;putative WD repeat-containing protein F47D12.9)
- R11D1.1 (WD_REPEATS_REGION domain-containing protein)
- wdr-23 (DDB1- and CUL4-associated factor 11 homolog)

Further genes annotated to more specific terms (2):
- csa-1 (WD_REPEATS_REGION domain-containing protein)
- M18.6 (CULT domain-containing protein)
